microRNA set: GO0046822 regulation of nucleocytoplasmic transport
Species: Mus musculus
Database: miEAA, miRWalk GO mature

microRNAs (1):
mmu-miR-31-5p
